# primary ciliary dyskinesia 18

Organism: Mus musculus
Source: Alliance of Genome Resources disease annotations
Evidence codes: IEA electronic annotation; TAS traceable author statement

A primary ciliary dyskinesia that is characterized by autosomal recessive inheritance with outer and inner dynein arm defect, early infantile onset of recurrent sinopulmonary infections, male infertility, and variable occurence of situs inversus and has material basis in homozygous mutation in the HEATR2 gene on chromosome 7p22.

Associated genes (1):
- Dnaaf5 (dynein, axonemal assembly factor 5): implicated, TAS (Dnaaf5<em1Slb>) PMID:37104040 | implicated via orthology, IEA based on DNAAF5 (Hsa), Dnaaf5 (Dme)

Identifier: DOID:0110604
Synonyms: CILD18; DNAAF5-RELATED CONDITION; primary ciliary dyskinesia 18 with or without situs inversus
Parent terms: is a primary ciliary dyskinesia
